Compounds and their targets, Probes & Drugs
Organism: Homo sapiens

[Sar1,Bpa8]AngII: AGTR1 (cellular pActivity 9.16)
[Sar1,Tdf3]AngII: AGTR1 (cellular pActivity 9.2)
[Sar1,Bpa3]AngII: AGTR1 (cellular pActivity 9.28)
FORASARTAN: AGTR1B (antagonist; biochemical pActivity 8.16); AGTR1 (biochemical pActivity 8.16); AGTR2 (biochemical pActivity 8.16)
[125I]EXP985: AGTR1B (antagonist; biochemical pActivity 8.83)
PD047127: AGTR1B (antagonist; biochemical pActivity 8.9)
saprisartan: AGTR1B (antagonist; biochemical pActivity 9.1); AGTR1 (biochemical pActivity 9.3); AGTR2 (biochemical pActivity 9.3)
BIBS 39: AGTR1B (biochemical pActivity 7.58); AGTR2 (biochemical pActivity 6.32); AGTR1 (biochemical pActivity 7.54; cellular pActivity 7.78)
BMS 183920: AGTR1B (biochemical pActivity 8.54); AGTR1 (biochemical pActivity 8.54)
KRH-594: AGTR1B (biochemical pActivity 9.36)
ANGIOTENSIN III: AGTR2 (agonist; biochemical pActivity 10.4); AGTR1 (agonist; biochemical pActivity 8.45); AGTR1B (biochemical pActivity 8.25)
CGP42112: AGTR2 (agonist; biochemical pActivity 10.6); AGTR1 (biochemical pActivity 5.77)
novokinin: AGTR2 (agonist; biochemical pActivity 8.13)
PD 123177: AGTR2 (antagonist; biochemical pActivity 7.85)
Olodanrigan: AGTR2 (antagonist; biochemical pActivity 8.5; drug target); AGTR1 (biochemical pActivity 7.41)
SARALASIN: AGTR2 (antagonist; biochemical pActivity 8.8); AGTR1 (biochemical pActivity 8.77)
compound 2 [PMID: 28379944]: AGTR2 (antagonist; biochemical pActivity 9.46); AGTR1 (antagonist; biochemical pActivity 8.43)
L-161638: AGTR2 (antagonist; biochemical pActivity 9.47); AGT (biochemical pActivity 9.66); AGTR1 (antagonist; biochemical pActivity 6.74)
RIPISARTAN: AGTR2 (biochemical pActivity 4.1); AGTR1 (biochemical pActivity 7.62); AGTR1B (biochemical pActivity 7.62)
DUP-532: AGTR2 (biochemical pActivity 5.24); AGTR1 (biochemical pActivity 8.51); AGTR1B (biochemical pActivity 8.51)
FONSARTAN POTASSIUM: AGTR2 (biochemical pActivity 6.04); AGTR1 (biochemical pActivity 6.04); AGTR1B (biochemical pActivity 9.32)
EXP-7711: AGTR2 (biochemical pActivity 6.7); AGTR1 (biochemical pActivity 6.6); AGTR1B (biochemical pActivity 6.6)
L 163007: AGTR2 (biochemical pActivity 7.75); AGTR1 (biochemical pActivity 8.74); AGTR1B (biochemical pActivity 9.52)
PD128880: AGTR2 (biochemical pActivity 7.91)
L-158,809: AGTR2 (biochemical pActivity 8.1); AGTR1 (biochemical pActivity 9.15)
L 162389: AGTR2 (biochemical pActivity 8.38); AGTR1 (biochemical pActivity 8.82); AGTR1B (biochemical pActivity 8.82)
AZILSARTAN MEDOXOMIL: AGTR2 (biochemical pActivity 8.59); AGTR1 (antagonist; drug target)
ANGIOTENSIN AMIDE: AGTR2 (biochemical pActivity 8.9)
Angiotensin II human: AGTR2 (biochemical pActivity 8.9)
LCZ696: AGTR2 (biochemical pActivity 8.98); MME (biochemical pActivity 8.3)
ANGIOTENSIN: AGTR2 (biochemical pActivity 9.05)
L162441: AGTR2 (biochemical pActivity 9.33); AGTR1 (biochemical pActivity 9.96)
CGP 42112: AGTR2 (biochemical pActivity 9.43)
L-163017: AGTR2 (biochemical pActivity 9.54); AGTR1 (biochemical pActivity 9.62); AGTR1B (biochemical pActivity 9.62)
(Sar1)-Angiotensin II: AGTR2 (biochemical pActivity 9.74); AGTR1B (biochemical pActivity 9.8); AGTR1
SARALASIN: AGTR2 (inhibitor; biochemical pActivity 9.38); AGTR1 (biochemical pActivity 9.63); AGTR1B (biochemical pActivity 9.63)
P-Fluorobenzyloxyamine hydrochloride: AGXT (biochemical pActivity 6.8); IDO1 (biochemical pActivity 6.01)
PD241445: AGXT (biochemical pActivity 6.95); IDO1 (biochemical pActivity 4.62)
PD132054: AHCY (biochemical pActivity 4.0)
MDL 28842: AHCY (biochemical pActivity 4.96)
